Transcription factor: ZNF7 (zinc finger protein 7)
Species: Homo sapiens
Database: ChEA3 tissue library, fibroblast
Content: genes co-expressed with the factor in samples of this tissue

Co-expressed genes (300):
CYB5R5, KCNJ14, RP3-481F12.1, RP11-221H10.1, RP11-587P21.1, RP11-384B12.2, RP11-526K21.2, MTND5P24, RP11-686D22.7, HMGN2P34, RP11-74D7.1, CASP9, ERV3-1, ARGFXP2, AC007040.11, TGM3, RPL39P40, RP13-685P2.8, CSTF1, ZNF37BP, CCDC200, WNK4, RP11-307A17.2, IKZF3, RPS6KA5,
FAM221A, RP11-291O7.1, KLRD1, SLC35B1, ZNF383, ZNF433, POMGNT2, TAF8, LRP5L, CCDC125, STK3, C2orf81, PCDHA4, INO80C, ACOT11, RP11-58A11.2, C4orf36, PDE6A, MYLK3, ODF2L, HINFP, PIGC, HERC2P8, HERC2P5, KCNB1,
XRRA1, TSLIG3C, CA5A, FAM227A, FAM47E, ZNF674, ADH5P3, CFAP69, HAMP, C4BPB, ADAMTSL3, CNN3P1, ZNF556, LARP4B, LRRC57, UNC80, ZNF506, TMEM212, SPN, RP11-123K3.4, RP11-153M7.3, MPV17L, C15orf40, TCF23, ST3GAL6,
MTO1, OR2B2, CYP3A5, BORCS8, FYTTD1, TERB1, CD84, VAV1, PRRG4, NIBAN3, RINT1, CCDC122, ZNF8, FAM76A, CLEC7A, ZBTB25, KIR3DX1, PRR19, EYS, L2HGDH, SLFN12L, NANP, MORN3, PGM5P2, FAM228B,
METTL21A, CNKSR3, PARP15, SCIMP, ASB3, IGSF6, ZNF665, SHPRH, C5AR2, KYNU, YWHAQP5, BTBD19, TMCO4, STAP2, CFAP54, TRIM32, ZNF793, ZNF713, GADL1, MCF2L2, INTU, CEACAM22P, CCDC150, DNAAF1, RP11-644F5.10,
ATP10B, CYB5AP4, PELO, STMND1, CYSLTR1, SERPINA10, TTYH1, C12orf76, METTL2B, GNRHR2, AKR1B15, ATAD2B, RP11-10O17.1, HTN1, ZNF891, AL023806.1, CTD-2521M24.4, AC110926.4, XKR9, NOPCHAP1, SCAND2P, ZC3H11D, MRPS17P1, AMY2B, LAIR1,
SPATA6L, GYG2P1, TRPM6, ABHD1, POLE3, CTCFL, MTRFR, SLC35E3, ITK, CCL22, CTD-2583A14.11, WNT9B, MYCBPAP, RP11-956A19.1, EPB41L4A, NOS2P3, TMEM105, MPHOSPH10, MEFV, PTPN7, REXO1L1P, ETF1P2, FRRS1L, CATSPERB, RP11-44D5.1,
FSIP2, MYO1F, SYTL1, COL28A1, ZC3H12D, HLA-DQA1, RP5-1000K24.2, AC017081.1, AC017081.3, LRTOMT, TMEM192, FANCF, HELB, OPRD1, PLEKHD1, RP11-586D19.1, GOSR1, RASGRP3, ACBD7, RPS6KL1, CPLANE1, ZNF562, MBD5, MDM4, TRIM73,
CTD-2033A16.2, FRK, SH2D3A, WDPCP, MED28, ATP1A4, PSPN, BCAS4, POU2AF1, FAM9C, RCSD1, CIITA, ZNF396, TMEM182, C18orf54, CATSPERG, RRN3P1, EFHC1, SULT2A1, PKD1L2, CTC-281F24.3, ZNF559-ZNF177, GP2, NCMAP, ADGRG2,
ZNF814, ZNF546, NPFFR1, ZBTB8B, COX11P1, DSTNP2, AGO3, SLC27A5, INPP5B, AC156455.2, SEPTIN7P2, PLEKHM1P1, SULT1B1, SLC26A8, CR1, ZNF789, ORC4, RP1L1, UNC13C, SEC14L6, ZNF844, TNFRSF9, ZNF445, IYD, AP002962.1,
FCAR, SPACA6, MIOX, MORC4, TSSC2, TPH2, ZNF169, CFAP97D1, GPR82, SRIP2, ATP9B, CACNG8, WHAMMP3, RP11-91P24.1, CTD-2026D20.3, CFAP92, REL, NAIP, FAM241A, SACK1F, KCNA7, ZKSCAN3, XPNPEP3, EPC1, LRCH3,
GABPB2, GLIPR1L2, SPRYD4, FTO, NOS1, PLIN5, SLC28A2, RDH16, NUGGC, CLN5, HMGB1P3, PTCHD1, TOGARAM2, CHST6, RP11-169L17.3, AC016549.1, CCL28, ETFB, TMC2, CYP1A2, POLR2J3, ARHGAP15, ZNF620, SFXN2, OPHN1
